Organism: Homo sapiens
Source: miEAA, miRWalk GO mature

microRNAs (21):
hsa-let-7a-5p, hsa-miR-1-3p, hsa-miR-107, hsa-miR-122-5p, hsa-miR-1229-3p, hsa-miR-124-3p, hsa-miR-125b-5p, hsa-miR-1260b, hsa-miR-155-5p, hsa-miR-16-5p, hsa-miR-186-5p, hsa-miR-193b-3p, hsa-miR-26b-5p, hsa-miR-296-3p, hsa-miR-331-3p, hsa-miR-342-3p, hsa-miR-423-3p, hsa-miR-504-5p, hsa-miR-615-3p, hsa-miR-92a-3p, hsa-miR-940

microRNA set: GO0006564 l serine biosynthetic process
